calcium ion export across plasma membrane
Mus musculus, Gene Ontology annotations

The directed movement of calcium ions from inside of a cell, across the plasma membrane and into the extracellular region.

Identifier: GO:1990034
Synonyms: calcium ion efflux from cell; calcium ion export from cell
Parent terms: is a calcium ion transmembrane transport; is a export across plasma membrane
Aspect: biological process
Evidence codes: IBA biological aspect of ancestor; IDA direct assay; IEA electronic annotation; IMP mutant phenotype; ISO sequence orthology

Genes annotated directly (7):
- Slc8a2 (solute carrier family 8 (sodium/calcium exchanger), member 2): involved in, IMP (occurs in CA1 field of hippocampus; part of response to ischemia; occurs in hippocampal neuron; part of neuron cellular homeostasis) PMID:17884163; IBA; ISO
- Slc24a4 (solute carrier family 24 (sodium/potassium/calcium exchanger), member 4): involved in, IDA (occurs in brain; part of negative regulation of calcium-mediated signaling) PMID:33199372
- Slc8a1 (solute carrier family 8 (sodium/calcium exchanger), member 1): involved in, IBA
- Slc35g1 (solute carrier family 35, member G1): involved in, IBA; IEA; ISO
- Atp2b3 (ATPase, Ca++ transporting, plasma membrane 3): involved in, ISO
- Atp2b1 (ATPase, Ca++ transporting, plasma membrane 1): involved in, IEA; ISO
- Slc8a3 (solute carrier family 8 (sodium/calcium exchanger), member 3): involved in, IBA; ISO; IEA
